Daption capense: curated Gene Ontology annotations
Source: UniProt-GOA
Evidence codes: ISS sequence or structural similarity

mitochondrial inner membrane (cellular component, GO:0005743)
- MT-CYB (Cytochrome b): located in, ISS
